ZNF285 (Homo sapiens): relations recorded in curated interaction databases

ZNF285 interacts with CARD10 (IntAct/BioGRID) [PMID 32296183]; FMR1 (IntAct) [PMID 31413325]; NDEL1 (IntAct) [PMID 31413325].